Compound: ofloxacin
Species: Homo sapiens
Database: DSigDB
Evidence: PubChem bioassay activity

Targets (4):
- DRD3 (dopamine receptor D3)
- KLK7 (kallikrein related peptidase 7)
- SLC5A7 (solute carrier family 5 member 7)
- TDP1 (tyrosyl-DNA phosphodiesterase 1): Potency 12.9953 uM; Potency 20.5962 uM
